# nephrogenic diabetes insipidus

Organism: Homo sapiens
Source: Harmonizome dataset HPO Gene-Disease Associations
Set type: phenotype
Association: gene-phenotype associations by mapping disease genes to disease phenotypes
Measurement: association by data aggregation

An impaired renal function disease characterized by a complete or partial resistance of the kidneys to vasopressin (ADH). (Human Disease Ontology, DOID_12387)

Genes (20):
AQP2, BBS9, BBS1, WDPCP, MKKS, LZTFL1, BBS2, TRIM32, TTC8, ARL6, CEP290, VPS33B, BBS10, IFT27, BBS5, BBS7, BBS4, VIPAS39, BBS12, MKS1

Link: http://compbio.charite.de/hpoweb/showterm?id=HP:0009806
